borate efflux transmembrane transporter activity
Schizosaccharomyces pombe, Gene Ontology annotations

Enables the transfer of borate from the inside of the cell to the outside of the cell across a membrane.

Identifier: GO:0080139
Parent terms: is a efflux transmembrane transporter activity
Aspect: molecular function
Evidence codes: IBA biological aspect of ancestor

Genes annotated directly (1):
- bor1 (HC03 family inorganic anion exchanger): enables, IBA
